Transcription factor: ZNF547 (zinc finger protein 547)
Species: Homo sapiens
Database: ChEA3 tissue library, brain
Content: genes co-expressed with the factor in samples of this tissue

Co-expressed genes (300):
KRT18P36, MED15P6, VDAC1P9, KRT84, CCNA1, RBM22P1, SLAMF1, OR2B6, CNGB1, RP11-481N16.1, H3-7, MRPL2P1, CTD-2037K23.1, RP11-802O23.4, ANKRD20A18P, ADGRE1, AC005178.1, CST13P, TGM7, ADAT2, RP4-730D4.1, ZNF285CP, LTV1P1, PRIM2, PTH1R,
RPS4XP1, RPL7L1P9, CDKL4, RP11-572M11.2, RP11-216L13.17, IL13RA1, RP11-1029F8.1, AC079355.1, PRDX3P4, SP1, BEND3P1, USP51, ADGRE4P, RP11-467J12.2, FBXO11, HNRNPF, RP11-281J9.1, ZNF711, RPL9P16, ZNF440, AC004985.12, BRAFP1, CTBP2P7, CYLC1, GAPDHP31,
BRIX1P1, GAPDHP27, IFIT6P, ENPP7P10, SLC17A6, RP11-571M6.15, RP11-548K23.11, EFR3A, DCC, FAM161A, ZNF395, UBE2F-SCLY, ULK4P2, MFSD8, MUC22, ASGR2, ZNF879, CCDC141, CRPPA, ANXA7, AMPD1, IFT81, SLC30A4, FIGNL1, C2orf69P1,
RP4-539M6.18, CTD-2193P3.1, NUP37, RBP3, CALD1, RP4-659I19.1, EOGT, IGHV3-38, PURG, CLLU1-AS1, KLK15, RP11-713P14.1, PI4KAP1, NT5DC4, CEP41, TAS2R30, CCDC148, USP16, ZNF292, ULK4P1, KIF18BP1, CTSE, IGHEP2, MORF4L1, OPTC,
HMGN1P3, CSTL1, AGTR2, ZNF716, PROZ, ABCA1, TMEM67, LYSET, ACSBG2, SRGAP1, COLEC11, RP4-635E18.9, RP1-27O5.3, LRRC49, COL25A1, MOCS1P1, ZBP1, TAS2R63P, GALR1, RPL7P24, GPATCH1, BNIP1, CCZ1, RP11-549L6.2, GLOD4,
EBLN2, DDB1, FGD6, RP11-316K19.3, PLPPR1, TMEM267, NSUN7, CACUL1, CNOT7, STMN1P2, SPATA3, RPL7P36, DUSP15, FUNDC1, CD46, RPS6KB1, SH2D6, RP11-166O4.4, SSR1, BP-2168N6.1, TMEM270, GAPDHP25, FOLH1B, ULK4P3, RP11-749H20.3,
ENPP7P1, POTEC, PPIAP6, ZNF141, TFB2M, AC079780.3, F2RL3, RP3-468K18.7, PPM1AP1, PPP1R36, UBE2O, SPATA6L, PXYLP1, ZC2HC1A, EXPH5, SPDYE16, KRR1P1, RP11-157L3.11, MCTP2, XXBAC-BPG541D20.6, XXBAC-BCX360G3.2, XXBAC-BPG554J19.2, SNAP29, HADHB, AC093838.4,
RIN2, FAM169BP, NRP2, ODF2L, NLRP5, TTPA, INHA, ANKRD13C, SNW1, RPL23AP10, APOBEC1, ADAM20P3, EXOC5, MRTFA, RPS20P22, SLCO3A1, PAQR9, GSG1, GRK1, PARP15, CTD-2343P13.1, OTX1, FAS, TRAPPC4, MYL10,
NIM1K, H2AZP6, TTC21B, ABCD3, KIF22, RP11-271K11.5, RPS3AP53, TWIST1, RP11-762H8.2, AC126544.4, LDHAL6CP, USP6NL, SPACA3, SEPTIN7P2, ZNF460, UGT1A7, RUNDC3B, RP4-614C10.1, SLMAP, TAL1, NBPF14, RP11-674E16.1, TMLHE, FNBP1L, ADAM10,
LETMD1, SLC35F2, DHRS2, IDO2, TSC22D2, SRSF6, RP3-401D24.1, C2CD4A, USP26, AC096775.2, FLT3LG, HTRA4, GJD2, GUSBP2, MOSPD2, CDH17, EMSY, B3GALNT1P1, LRCH3, KLHL28, RP11-23B7.4, WFDC11, OR6A2, LARGE2, ST6GALNAC5,
ZNF90P1, ACTR3B, CCDC15, ZNF76, RP11-760D2.10, PGAM1P5, TSPYL5, HSFX2, SLC6A20, STK32A, BNIPL, POU5F2, KCNJ5, RP11-12A20.6, RP11-820K3.2, EXOSC7, C4BPB, FXNP2, UPK2, POGZ, SLC47A1, RP11-395A23.1, LARP7, RSPRY1, GDF5-AS1,
PMS2P4, CA5B, RD3, ANKRD7, KB-288A10.19, RP5-1000K24.2, EMX2, SNTN, ARF6, PCNPP4, FYB2, FOSB, UGT2A1, CYP2C19, PLA2G7, OR2A9P, GAPT, RP11-651J20.1, ENAH, SULT1C4, SRFBP1, NDUFB5P1, CFAP69, AL365202.1, TMX2-CTNND1
